Organism: Rattus norvegicus
Source: Gene Ontology annotations
Aspect: molecular function
Evidence codes: IBA biological aspect of ancestor; ISO sequence orthology; ISS sequence or structural similarity

Genes annotated directly (1):
- Csf1r: enables, ISS; IBA; ISO

GO term: macrophage colony-stimulating factor receptor activity
Combining with macrophage colony-stimulating factor (M-CSF) receptor ligand and transmitting the signal from one side of the membrane to the other to initiate a change in cell activity by catalysis of the reaction: ATP + a protein-L-tyrosine = ADP + a protein-L-tyrosine phosphate.
Identifier: GO:0005011
Synonyms: M-CSF receptor activity; macrophage colony stimulating factor receptor activity
Parent terms: is a transmembrane receptor protein tyrosine kinase activity
